Organism: Canis lupus familiaris
Source: Gene Ontology annotations
Aspect: biological process
Evidence codes: IBA biological aspect of ancestor; IEA electronic annotation

Genes annotated directly (1):
- CENPF (centromere protein F): involved in, IBA; IEA

Genes annotated directly: involved in, IEA (7):
A0A8I3N1C2, CDK2, CDK3, CDK4, CDK6, KIF14, MARK3

Further genes annotated to more specific terms (64):
MRE11, CDK1, ETAA1, NAE1, GTPBP4, NOP53, NABP2, A0A8I3S1N2, CDC25B, CDC25C, PKMYT1, CDC7, LOC610150, PABIR3, RINT1, LOC119877459, CDC25A, RAD51C, BRSK1, RAD21, RAB11A, RRM2B, WEE1, VPS4A, CHMP4C,
MRNIP, CDK5RAP3, ATR, ABRAXAS1, CCND1, DTL, TAOK2, BLM, CDC6, NABP1, ORC1, FUNDC2, FBXO5, CHFR, INIP, RCC2, BRCA1, RRM1, INTS3, ATM, HEXIM2, TOPBP1, IER3, PLK1, HUS1,
ZNF830, TICRR, BABAM1, GPR132, NBN, DONSON, BABAM2, CLSPN, RAD51B, UIMC1, RAD17, ZFYVE19, PDIK1L, FOXN3

GO term: regulation of G2/M transition of mitotic cell cycle
Any signaling pathway that modulates the activity of a cell cycle cyclin-dependent protein kinase to modulate the switch from G2 phase to M phase of the mitotic cell cycle.
Identifier: GO:0010389
Synonyms: regulation of mitotic entry
Parent terms: is a regulation of mitotic cell cycle phase transition; is a regulation of cell cycle G2/M phase transition
Regulates: regulates G2/M transition of mitotic cell cycle
Child terms with annotated genes: positive regulation of G2/M transition of mitotic cell cycle (14); negative regulation of G2/M transition of mitotic cell cycle (52)
